Organism: Homo sapiens
Source: Enrichr library Rummagene signatures
Set type: gene sets mined from supplementary tables of open-access papers
Resource: https://rummagene.com/

Labelled up (260):
ACOT12, ACTA2, ADH5, ADPRM, AKAP7, AMACR, AMT, ANAPC5, ANKRD1, ANTXR2, AOX1, APOBEC2, AQP11, ARG2, ASB10, ASCL3, ATP6V1G3, ATP8B4, AUH, B3GALT2, BEND2, BMP3, BMPER, CACNA1S, CALD1,
CAMK2G, CAV3, CCDC136, CCDC169-SOHLH2, CCDC27, CCL2, CD38, CD81, CDC34, CDH9, CDX2, CEACAM3, CEACAM4, CEND1, CFL2, CFTR, CHRNA2, CLCA4, CPNE6, CSF3, CSRP1, CXCR2, DACH2, DBH, DBT,
DCC, DIP2A, DLK2, DMPK, DPYS, DRD1, DSG4, DUOXA2, DUSP26, EFNB2, EHHADH, ENPP6, EPHA5, ETS2, EVX2, FABP3, FAM163A, FBXO40, FGL1, FKBP1B, FLNA, FOSL1, FOXF1, FRMPD4, FRRS1L,
FYRD1, GABRA1, GABRG3, GALR1, GCNT2, GDF7, GJB4, GNE, GPR22, GPRC6A, GUCY2D, HBEGF, HECW1, HPD, ID1, IL13, IL17A, IL25, IMPA1, ISL1, ISM2, IZUMO1, KANK2, KCNG4, KCNH4,
KCNJ15, KCTD8, KDELR2, KLHL1, KLHL40, KLK1, KLK15, KRT27, KRT4, KRT72, KRT84, LCN6, LMAN1L, LMOD1, LRRTM3, LRTM1, LSAMP, MAD1L1, MAF, MCF2, MCFD2, MON1B, MTOR, MUSK, MYBPH,
MYH2, MYH7B, MYH8, MYL11, MYL2, MYLK, MYOCD, MYOM2, NAAA, NDST4, NEFM, NEXN, NFIL3, NLGN3, NLRP12, NOL4, NPAS4, NPPA, NR1H4, NR4A3, NRAP, NT5C1A, ODAM, OPTC, OR2H1,
OR2T12, OR2T33, OR2T8, OR51T1, OR5C1, ORM1, ORM2, P2RX1, P2RX2, P2RX6, PADI3, PDLIM5, PER1, PGC, PHF1, PHOX2B, PLA2G4D, PLN, PLPP6, PNMA1, PPEF2, PPP1R12A, PPP1R12B, PRIM2, PRKAG3,
PROK1, PTEN, PTPRM, PYGM, RAB9B, RAMP1, RCAN3, RDH16, RFX4, RIT2, RLN1, RLN2, RNF112, RPE65, RRAS, RSRP1, RYR2, SCIN, SDR9C7, SEMA4G, SERPINB11, SERPINB3, SERPINB4, SFRP5, SGK1,
SLC18A2, SLC22A2, SLC22A3, SLC26A5, SLC2A5, SLC39A2, SLC45A3, SLC4A4, SLC7A14, SLC8A1, SLITRK3, SMAD9, SMPDL3A, SMYD1, SND1, SOHLH2, SP8, SPAG11A, SPAG11B, SPATS1, SRD5A2, ST18, STAC, STAC3, STON1,
STON1-GTF2A1L, SVIL, SYT6, TAOK3, TBX4, TGM3, TGM6, TGM7, THOP1, THYN1, TIPARP, TLN1, TM9SF3, TMEM132D, TMEM192, TMEM35A, TMPRSS11F, TPH1, TPM1, TRDN, TRPC4, TRPM4, TSLP, TSPO, UGT3A1,
UGT3A2, UTS2, VPS54, WNT2B, XIRP1, YIPF1, ZBTB48, ZC3H12A, ZFHX3, ZNF511

Gene set: PMC4590705-13062 2015 86 MOESM1 ESM.xlsx-Gene A - Gene B UP-Unnamed 3
Study: PMC4590705
